Organism: Homo sapiens
Source: miEAA, miRPathDB GO Biological process mature

microRNAs (2):
- hsa-miR-18a-5p
- hsa-miR-296-3p

microRNA set: mechanoreceptor differentiation
